nucleoplasm (GO:0005654)
Caenorhabditis elegans, WormEnrichr library Coexpression Predicted GO Cellular Component 2018

Set type: genes predicted for the term from their co-expression with genes already linked to it

Genes (25):
efl-1, swsn-2.2, lin-53, pcn-1, dsh-2, eri-1, icp-1, zen-4, tim-1, lin-35, lex-1, ani-1, gon-4, plk-1, mcm-4, mcm-3, isw-1, nasp-2, cdk-1, pig-1, npp-10, hira-1, mes-4, hsr-9, scc-1
